Congenital microcephaly
Homo sapiens, DisGeNET, all sources

UMLS: C2677180
Class: Congenital Abnormality

Score 0.3 or more (1):
- RNF13 (ring finger protein 13)

Score 0.1 to 0.3 (33):
- ASPM (assembly factor for spindle microtubules)
- PHGDH (phosphoglycerate dehydrogenase)
- PSAT1 (phosphoserine aminotransferase 1)
- ABCD1 (ATP binding cassette subfamily D member 1)
- CTNNB1 (catenin beta 1)
- DARS1 (aspartyl-tRNA synthetase 1)
- DHCR7 (7-dehydrocholesterol reductase)
- FOXG1 (forkhead box G1)
- GRIN2A (glutamate ionotropic receptor NMDA type subunit 2A)
- KCNQ1 (potassium voltage-gated channel subfamily Q member 1)
- MTM1 (myotubularin 1)
- PIGH (phosphatidylinositol glycan anchor biosynthesis class H)
- RBBP8 (RB binding protein 8, endonuclease)
- TAF13 (TATA-box binding protein associated factor 13)
- TBCD (tubulin folding cofactor D)
- TRIO (trio Rho guanine nucleotide exchange factor)
- EOMES (eomesodermin)
- CASK (calcium/calmodulin dependent serine protein kinase)
- FIG4 (FIG4 phosphoinositide 5-phosphatase)
- ZMPSTE24 (zinc metallopeptidase STE24)
- TUBB3 (tubulin beta 3 class III)
- POMT1 (protein O-mannosyltransferase 1)
- TXN2 (thioredoxin 2)
- RTTN (rotatin)
- DISC1 (DISC1 scaffold protein)
- SMARCAL1 (SNF2 related chromatin remodeling annealing helicase 1)
- NDE1 (nudE neurodevelopment protein 1)
- FRMD4A (FERM domain containing 4A)
- VAC14 (VAC14 component of PIKFYVE complex)
- CPAP (centrosome assembly and centriole elongation protein)
- ALG1 (ALG1 chitobiosyldiphosphodolichol beta-mannosyltransferase)
- CLPB (ClpB family mitochondrial disaggregase)
- TSEN54 (tRNA splicing endonuclease subunit 54)

Score below 0.1, mostly text-mined (17):
- ASNS (asparagine synthetase (glutamine-hydrolyzing))
- PNKP (polynucleotide kinase 3'-phosphatase)
- KIF11 (kinesin family member 11)
- NBN (nibrin)
- SLC1A4 (solute carrier family 1 member 4)
- SNRPE (small nuclear ribonucleoprotein polypeptide E)
- TXN (thioredoxin)
- TUBA1A (tubulin alpha 1a)
- TBX4 (T-box transcription factor 4)
- KATNB1 (katanin regulatory subunit B1)
- TMX2 (thioredoxin related transmembrane protein 2)
- PCDH12 (protocadherin 12)
- NLRP2 (NLR family pyrin domain containing 2)
- CDK5RAP2 (CDK5 regulatory subunit associated protein 2)
- JAM3 (junctional adhesion molecule 3)
- WDR62 (WD repeat domain 62)
- ALG11 (ALG11 alpha-1,2-mannosyltransferase)
